rala
Homo sapiens, Harmonizome dataset GeneRIF Biological Term Annotations

v-ral simian leukemia viral oncogene homolog A (ras related). The product of this gene belongs to the small GTPase superfamily, Ras family of proteins. GTP-binding proteins mediate the transmembrane signaling initiated by the occupancy of certain cell surface receptors. This gene encodes a low molecular mass ras-like GTP-binding protein that shares about 50% similarity with other ras proteins. [provided by RefSeq, Jul 2008] (NCBI Entrez Gene Database, 5898)

Set type: biological term
Association: gene-biological term associations from literature-supported statements describing functions of genes
Measurement: association by literature curation

Genes (31):
ABCB1 ACAN AURKA CALM1 CDH1 EXOC2 EXOC8 EZH2 FOXO4 GRK2 HRAS KRAS LPAR1 MAPK8 MAPK8IP1 MIR140 MIR26A1 MTOR NODAL PDIA3 PPP2R1B RAB5A RALA RALB RALBP1
RALGDS RALGPS1 RHEB SOX9 TP53 VEGFC
